HP_PECTUS_CARINATUM
Homo sapiens, MSigDB 2026.2.Hs, Human Phenotype Ontology

Pectus carinatum. A deformity of the chest caused by overgrowth of the ribs and characterized by protrusion of the sternum. [https://orcid.org/0000-0002-0736-9199]

Exact source: HP:0000768

Members (182):
ACP5, ACTB, AGA, ALDH3A2, AP1G1, ARL3, ARSB, ASH1L, ATAD3A, ATP2B1, ATP7A, B3GALT6, B3GAT3, B4GALT7, BGN, BMP1, BMP2, BRAF, BRD4, CBL, CBS, CHRM3, CHST3, COG4, COL11A2,
COL13A1, COL2A1, CSF1R, CUL7, DDR2, DST, DVL1, DVL3, DYM, ERI1, EVC, EVC2, FAM149B1, FBN1, FBN2, FEM1B, FGFR2, FKBP10, FLNB, FN1, FRYL, FZD2, G6PC3, GALNS, GLB1,
GNPTAB, GNPTG, GORAB, GPC3, GTPBP1, GTPBP2, GUSB, GZF1, HBA1, HBA2, HDAC4, HNRNPH1, HNRNPH2, HRAS, HSPG2, HYOU1, IHH, IL6ST, IPO8, ITPR3, KDM2B, KIF7, KRAS, KRT5, LGI3,
LRRC7, LZTR1, MAN1B1, MAN2B1, MAP2K1, MAP2K2, MARS2, MAX, MBTPS1, MBTPS2, MED25, MEGF8, MFAP5, MME, MRAS, MYF5, MYH3, NALCN, NEK1, NEU1, NF1, NKAP, NKX2-5, NKX3-2, NOTCH2,
NRAS, NSD1, NXN, OBSL1, ORC1, PCGF2, PIEZO2, PIGS, PLAA, PLEKHM1, PLOD2, PPIB, PPP1CB, PPP1R21, PTF1A, PTPMT1, PTPN11, PYCR1, PYCR2, RAB33B, RAB3GAP2, RAD21, RAF1, RAP1B, RASA2,
RIT1, RMRP, RNF135, RNU4-2, ROR2, RPS6KA3, RRAS, RRAS2, SIL1, SKI, SLC12A2, SLC13A1, SLC2A10, SLC37A4, SMAD2, SMAD3, SMS, SNX14, SOS1, SOS2, SOX5, SOX9, SP7, SPRED2, SPTAN1,
SV2A, TBCD, TBX3, TBX6, TELO2, TGDS, TGFB2, TGFB3, TGFBR1, TGFBR2, TNFRSF11A, TNFRSF11B, TNNT1, TOE1, TPM2, TRAF7, TRIP11, TRPS1, TRPV4, UBTF, UCHL1, UPF3B, VPS33A, VPS37A, WNT5A,
WNT7A, XYLT1, XYLT2, ZDHHC9, ZEB2, ZFX, ZNF668
